Organism: Sus scrofa
Source: Gene Ontology annotations
Aspect: biological process
Evidence codes: IEA electronic annotation

Genes annotated directly (2):
- FUT4 (fucosyltransferase 4): involved in, IEA
- WNK1 (WNK lysine deficient protein kinase 1): involved in, IEA

GO term: lymphocyte migration into lymph node
The movement of a lymphocyte within the lymphatic system into a lymph node, and its subsequent positioning within defined functional compartments such as sites of cell activation by antigen.
Identifier: GO:0097022
Synonyms: lymphocyte homing
Parent terms: is a lymphocyte migration into lymphoid organs
